ZNF677 (zinc finger protein 677)
Homo sapiens, ChEA3 tissue library, retina

Content: genes co-expressed with the factor in samples of this tissue

Co-expressed genes (300):
ZNF548, ZNF761, ZFP82, ZNF440, ZNF566, CTD-2554C21.2, RP11-722G7.1, ZNF345, PARP11, ZNF667, GABRA2, ZNF766, ZNF157, RP11-797H7.1, AC068279.3, GALC, TEKT3, ZNF665, TRIM66, ZNF226, MMAA, ZNF793, SNX29P2, SGSM1, IGSF22,
PTCHD1, RAB6C-AS1, DMC1, FAM227B, ZNF431, TRPV6, TCAM1P, ZNF585A, PTGR2, NUDT10, ALG13, IRAK1BP1, ADGRG5, EYA3, ZNF542P, MTND5P19, GPR156, NR1H4, AKAP4, TUBGCP5, RP11-15B24.5, ZNF681, MTCYBP11, RP1-130L23.1, AKR1B10P2,
FOXI2, SLC7A9, MTCYBP3, ITPRID1, GEMIN6, ZNF826P, TRIM72, RNF152, DUOX1, DAB1, ADAM2, HNRNPA3P11, ZNF554, TRPC6P1, SLC15A1, XKR4, FAM221B, AC115115.4, MTND5P7, MTND2P15, BMS1P1, MTND2P24, PXYLP1, ADRA1A, MTND5P12,
RP11-1109M24.14, GAGE1, HSD3B1, RPL21P135, ACSM3, MTCO3P42, AKAP3, SFT2D3, FPGT-TNNI3K, ANKRD20A4P, MTND4P23, FAM9A, PRRG3, KRT42P, MTND4P27, LILRB5, TMPRSS15, RP3-449O17.1, SSX2B, SRRM1P3, MTND3P3, TERB1, SLC36A3, ADIPOQ, MTND5P29,
MINAR2, CYP3A43, LRRC37A11P, HNRNPA1P73, CRTAM, ZNF611, DMBT1L1, ZNF527, RP11-461G12.2, PATE3, CDNF, CSMD2, POU2AF3, FAM227A, RP11-12A20.7, MTND3P2, RP11-548K12.2, BPIFA3, UGT3A1, OR4K3, CFAP97D1, MTCO1P9, GRAP2, AC004381.8, MTCO3P5,
SCUBE2, RP11-15J23.1, MTND2P21, RP11-17M15.2, MTND1P11, PIPSL, CSTL1, RPL23AP66, PON3, SMIM21, LY6G5C, OVCH1, SLC28A2, RPL23AP82, DEFB129, ACSBG2, RP11-353N4.5, AC092933.4, GGT5, OR10H3, LPO, ANP32D, CTD-2132H18.5, KCNE1, NBPF6,
PDZD9, DNAJB7, GGT3P, FAM124B, AC140725.7, OR10G3, TRAPPC3L, GOLGA2P9, KIR2DL1, CXorf51B, SLC15A5, RP11-403F21.4, POTEI, AC073072.6, MTND2P33, OR4C7P, BEND2, GOLGA8IP, NKAP, DAO, MFAP3, GOLGA6A, CTD-2613O8.1, SLC5A1, GOLGA6L1,
HNRNPA3P4, OR5I1, LECT2, AS3MT, KYNUP3, AXDND1, ARL10, GTF2IP7, RP11-452D2.2, AC093166.3, MS4A1, ZNF286B, HSH2D, PYHIN5P, GALNTL6, HMGB1P32, MTCO2P17, CDC27P3, MUC2, RP11-1016B18.1, RP11-726G23.12, OR4C5, RP11-536C10.13, MTATP8P1, MCPH1,
ARL17A, OR6C64P, ADAM18, BP-2189O9.2, GPR139, C16orf78, MS4A8, PRKAR1AP1, ZNF74, UGT1A7, RP1-223H12.5, CTD-3105H18.14, NLRP12, MMP20, RP11-492D6.3, RGSL1, LINC03042, SCGB2A2, MCTP2, AC015922.5, KRTAP21-4P, LRRC25, SLC9B1P3, MARK2P4, G6PC1,
RFX2, NFAM1, TLX1, TLR5, SMG1P7, HSPD1P3, MTND4P26, MC2R, RP11-629F19.1, SLC5A12, OR4K8P, FBXO40, FAM106A, ZNF17, OR10K2, SLC44A3-AS1, PABIR3, PLIN5, DNM1P34, MTND4P33, TNFSF14, LL22NC03-80A10.11, ZNF971P, EXD1, IPCEF1,
GALNTL5, USP17L15, ANTXRL, MTCO2P27, MTND1P35, SLC2A9, OR7E115P, SPATA31G1, ZFP28, OR52W1, MTND2P39, RP11-30P21.2, SPMIP5, ACTG1P17, ZNF506, CCDC63, ATP6AP1L, HTR3A, TRBV7-3, ZBTB8A, MTND6P15, OR7A10, PTPN7, BPIFA4P, RPL34P3,
TMEM52B, RP11-463C8.5, CD300LD, NYAP2, MTND6P10, MGAT4C, TRIM51FP, C8A, RP11-401E5.2, RP11-304C12.4, ASH2L, AC019109.1, RP11-16E18.1, CHMP1B2P, CASP1P2, OR7E62P, TPM4P1, TTBK1, RP11-294C11.8, AL121578.7, SPIB, RP11-88L20.1, GFRAL, GRID1, RP11-43F13.1
